Organism: Nakaseomyces glabratus CBS 138
Source: Gene Ontology annotations
Aspect: biological process
Evidence codes: IEA electronic annotation

Genes annotated directly (2):
- CAGL0G09317g: acts upstream of or within, IEA
- CAGL0H04411g: acts upstream of or within, IEA

Further genes annotated to more specific terms (5):
CAGL0D06182g, CAGL0E02585g, CAGL0J02200g, CAGL0L02277g, CAGL0M03751g

GO term: nuclear RNA surveillance
A process that identifies and degrades defective or aberrant RNAs within the nucleus.
Identifier: GO:0071027
Synonyms: nuclear aberrant RNA catabolic process; nuclear RNA quality control
Parent terms: is a RNA surveillance
Child terms with annotated genes: nuclear mRNA surveillance (6); nuclear polyadenylation-dependent ncRNA catabolic process (2)
